GO term: response to salt
Species: Macaca mulatta
Database: Gene Ontology annotations
Description: Any process that results in a change in state or activity of a cell or an organism (in terms of movement, secretion, enzyme production, gene expression, etc.) as a result of a salt stimulus.
Identifier: GO:1902074
Parent terms: is a response to chemical
Child terms with annotated genes: cellular response to salt (4); response to sodium arsenite (4); response to sodium phosphate (4)
Aspect: biological process
Evidence codes: IEA electronic annotation

Genes annotated directly (2):
- SLC12A3 (solute carrier family 12 member 3): involved in, IEA
- NPR2 (natriuretic peptide receptor 2): involved in, IEA

Further genes annotated to more specific terms (8):
ALPL ANKH EDNRB FGF23 HNRNPA1 HSF1 MAPK13 ZC3H12A
